# intrinsic apoptotic signaling pathway in response to DNA damage

Organism: Xenopus laevis
Source: Gene Ontology annotations
Aspect: biological process
Evidence codes: IEA electronic annotation; ISS sequence or structural similarity

The series of molecular signals in which an intracellular signal is conveyed to trigger the apoptotic death of a cell. The pathway is induced by the detection of DNA damage, and ends when the execution phase of apoptosis is triggered.

Genes annotated directly (2):
- crip1.L (cysteine-rich protein 1 (intestinal) L homeolog): acts upstream of or within, ISS
- crip1.S (cysteine-rich protein 1 (intestinal) S homeolog): acts upstream of or within, ISS

Genes annotated directly: acts upstream of or within, IEA (6):
chek2.L, hic1.L, hic2.L, hic2.S, topors.L, topors.S

Further genes annotated to more specific terms (2):
bag6.L bag6.S

Identifier: GO:0008630
Parent terms: is a DNA damage response; is a intrinsic apoptotic signaling pathway
Child terms with annotated genes: intrinsic apoptotic signaling pathway in response to DNA damage by p53 class mediator (2)
